Organism: Homo sapiens
Source: Alliance of Genome Resources disease annotations
Evidence codes: IEA electronic annotation

Associated genes (3):
- UBE3A (ubiquitin protein ligase E3A): implicated via orthology, IEA based on Ube3a (Dme)
- CYFIP1 (cytoplasmic FMR1 interacting protein 1): implicated via orthology, IEA based on Cyfip (Dme)
- CYFIP2 (cytoplasmic FMR1 interacting protein 2): implicated via orthology, IEA based on Cyfip (Dme)

Disease: chromosome 15q11.2 deletion syndrome
A chromosomal deletion syndrome that is characterized by intellectual disability, dysmorphic facies, psychiatric illness and autism spectrum disorder, has material basis in autosomal dominant inheritance of partial deletion of the long arm of chromosome 15.
Identifier: DOID:0060393
Synonyms: 15q11.2 microdeletion; 15q11.2 microdeletion syndrome; chromosome 15q11-q13 duplication syndrome; duplication 15q11-q13 syndrome
Parent terms: is a autosomal dominant disease; is a chromosomal deletion syndrome; is a intellectual disability
